# secondary spermatocyte

Organism: Drosophila melanogaster
Source: Alliance of Genome Resources curated wild-type expression

Spermatocyte from the end of the first meiotic division (meiosis I) to the end of the second meiotic division (meiosis II).

Genes expressed here (19):
- ProtB (Protamine B): (adult stage, RNA in situ) PMID:20138392
- blanks (blanks): (adult stage, immunohistochemistry) PMID:21300896
- oaf (out at first): (spermatogenesis, in situ reporter) PMID:7768442; (adult stage, in situ reporter) PMID:7768442
- knon (knotted onions): (spermatogenesis, in situ reporter) PMID:28335714
- eIF4E1 (eukaryotic translation initiation factor 4E1): (spermatogenesis, immunohistochemistry) PMID:25849588; (adult stage, immunohistochemistry) PMID:25849588
- glob2 (globin 2): (adult stage, RNA in situ) PMID:22429626
- dany (distal antenna-young): (adult stage, in situ reporter) PMID:27436041
- Mzt1 (Mitotic spindle organizing protein 1): (spermatogenesis, in situ reporter) PMID:29983314
- ProtA (Protamine A): (adult stage, RNA in situ) PMID:20138392
- Usf (Usf): (adult stage, immunohistochemistry) PMID:22425977; (spermatogenesis, immunohistochemistry) PMID:22425977
- CG4480 (uncharacterized protein): (adult stage, RNA in situ) PMID:20138392
- CG15278 (uncharacterized protein): (adult stage, RNA in situ) PMID:20138392
- mars (mars): (adult stage, transcript expression) PMID:15261830; (spermatogenesis, transcript expression) PMID:15261830
- Dhod (Dihydroorotate dehydrogenase): (spermatogenesis, RNA in situ) PMID:7854318; (adult stage, RNA in situ) PMID:7854318
- spag4 (sperm-associated antigen 4): (spermatogenesis, in situ reporter) PMID:20647369
- eIF4E3 (eukaryotic translation initiation factor 4E3): (spermatogenesis, immunohistochemistry) PMID:25849588; (adult stage, immunohistochemistry) PMID:25849588
- CG33309 (uncharacterized protein): (adult stage, RNA in situ) PMID:20138392
- Prosalpha3 (Proteasome alpha3 subunit): (spermatogenesis, in situ reporter) PMID:12421421
- glob3 (globin 3): (adult stage, RNA in situ) PMID:22429626

Further genes annotated to more specific terms (2):
- Rab11 (Rab11)
- vib (vibrator)

Identifier: FBbt:00004941
Parent terms: is a spermatocyte; part of secondary spermatocyte cyst
Child terms with annotated genes: meiotic secondary spermatocyte (2)
